Organism: Saccharomyces cerevisiae
Source: YeastEnrichr library GO Biological Process 2018
Set type: genes annotated to a Gene Ontology biological process

Genes (66):
ANY1, ATG18, BTN2, CDC50, CHC1, DOP1, DRS2, EMP70, ENT3, ENT5, FAB1, GGA1, GGA2, GOT1, HSE1, LAA1, MON2, MUK1, MVB12, MVP1, OSH7, PEP3, PEP5, PEP7, PEP8,
RAV1, RCY1, RGP1, RHB1, RIC1, RRT2, RTT10, SFT2, SLM1, SLM2, SNA2, SNA3, SNF7, SNX41, STP22, SYS1, TDA3, TLG1, VPS13, VPS15, VPS16, VPS17, VPS20, VPS21, VPS24,
VPS27, VPS29, VPS4, VPS45, VPS5, VPS51, VPS52, VPS53, VPS54, VPS9, VTA1, VTI1, YHR022C, YPT52, YPT53, YPT7

Gene set: endosomal transport (GO:0016197)
